# Spinal cord lesion

Organism: Homo sapiens
Source: DisGeNET, all sources
Class: Finding

Score 0.1 to 0.3 (7):
KRIT1, RTN2, SLC33A1, WASHC5, PDCD10, GLRX5, CCM2

UMLS: C0241224
